SLVL
Homo sapiens, Harmonizome dataset DepMap CRISPR Gene Dependency

cell line derived from B-Cell Non-Hodgkin's Lymphoma Tumour (Cell Model Passports, SIDM00374)

Link: https://depmap.org/portal/cell_line/ACH-002062
Set type: cell line
Association: gene-cell line associations by sensitivity of cell line to gene knockdown
Measurement: relative cell proliferation

Genes (680):
HTR3D, LRRK1, ACSM5, ARFIP2, COLEC11, TRIM22, NME4, ETV7, MAGEB3, CNDP1, CCDC92, SLC30A1, EFEMP2, DENND11, TULP3, ZNF778, CHL1, PTCHD4, IFT46, HSPB2, KLK14, CYP3A7, EPHB3, RDH13, TM4SF19,
PIK3R5, ANKRD46, BZW1, HEXA, ANKFN1, PIGZ, BATF, SLC26A5, DDI2, IFNA2, DOCK2, DNMBP, MSR1, HPSE, TRIM35, GNMT, KCTD12, EPHB4, ADRA1A, COQ8A, FANK1, PRR35, SNCB, PANK4, CNPY4,
RNF44, MAGIX, PIK3CG, TTC31, ZDHHC19, PNPLA1, ZNF843, MAP1A, IZUMO2, MBOAT7, PRDM12, UNC5B, ANKS1A, SPI1, KLK6, LRWD1, PODXL2, MCHR1, CLEC4D, DENND10, KCNMB1, FCN3, HTRA1, RP2, SOBP,
TLN2, NKIRAS2, FANCD2OS, CAMK2G, FGD5, CYLC1, PLD5, WFDC3, NPPC, PARP9, TP53INP2, RAB17, GNRH2, CCKAR, PAX5, LRRC55, CTBP1, BAHD1, PECR, TNFRSF25, HTRA4, GRINA, CHRNA5, ZBED6, SEC22C,
ITSN2, VAT1L, DNPH1, RFTN2, ZNF251, THBS1, SAMD14, RAB29, MAP3K9, SPHK2, OXSR1, EFHB, B4GALNT3, PRKAB1, PCYOX1L, C11orf58, PRAP1, PCSK1N, LRCH4, IRF2, SGSM1, STK25, EBF1, FAM168B, ASPSCR1,
VAV1, PORCN, FBXW12, ATP2B4, DSE, SYNE4, CUEDC1, BGLAP, GALK1, ADGRL1, LSR, FES, IFITM5, MDH1B, TRIP6, DEFA5, RDH8, TMEM255A, SPIRE2, ALKBH4, ARHGAP31, NPDC1, NIPAL3, FABP6, PIK3IP1,
SRI, FOXS1, PLD2, TSPOAP1, CYP2C19, BHLHE23, KCNK6, UNC79, MAPT, TBX5, LAG3, AP1S1, ALDH5A1, TEX30, PUS7, TINAGL1, RGR, MKRN3, CCND2, MARCHF10, MADD, FYTTD1, CLEC2A, ADI1, DDR1,
OR13C4, SAAL1, GNG5, SLC38A7, SLC34A3, SLC19A3, OBSCN, SPP1, OR10H1, KCNJ4, LY9, WBP2, BTK, GNPAT, RHOBTB2, JOSD1, SHANK1, SPATA33, RENBP, TP53AIP1, DAPP1, TSPAN7, DPPA5, CLN5, POM121L2,
LYPLA2, ADGRG3, ZNF132, MAGEA8, XPA, PGLYRP2, IRF4, OSCP1, RAB8B, VTN, IGSF5, PLA2G4E, BSX, DCAF16, COL27A1, ZFYVE21, FKBP10, TASP1, GPRIN2, CFAP61, VSIG10, GAA, VSIG8, SNTA1, EIF4E3,
ITM2C, IL18RAP, POU2AF1, APH1B, GALNT2, ENGASE, SLC25A53, CLCN7, DLG4, SPINK6, SHMT1, PHETA1, ITM2A, FOXP1, SLC35G6, CUEDC2, MYRIP, EMP2, ATRAID, DMWD, DNMT3L, CHST12, CDKN2AIP, SH2D3C, ITGA11,
RNF220, ZNF550, GPR142, IL13RA2, SLC27A1, HP1BP3, CRAT, CSTA, SIM1, BHLHA15, FCHSD1, MAGEF1, CRABP2, STRC, EIF4A2, HPS5, CORO1A, RETNLB, CDH15, TUBA8, CHI3L1, SYTL5, STON2, EFCAB5, SCUBE3,
CRHR2, MARCHF8, LY6D, IQSEC2, GPR162, BAIAP3, CYB5D2, DNAJA4, OR2Y1, NCS1, TUBA3E, ARPIN, SLAMF7, ANKRD13A, PBX3, IMPDH1, GUCD1, B3GNT4, PEAK1, YIPF7, GGN, OR5D14, SLC25A47, SLC44A4, RRAS,
HAPLN4, LRRC24, DMRT2, OR51G2, CRIP2, ACAT1, C3orf70, KRT71, ENPP7, PCGF6, FXYD7, GABRP, PROSER1, MBD2, LRRC3, BHMT2, FBXO2, SAP25, MMP28, TNR, RP9, JTB, SYNGR2, TMEM240, SLC9C1,
LRRC15, PNLIP, APCDD1, SIAH2, MEX3C, SOWAHA, RTP1, RNF17, TRIM5, C1QTNF1, LRAT, TRABD2A, TAGLN3, OR1L3, SLC28A1, CYP20A1, TSHZ2, RBM26, ZNF710, LKAAEAR1, SLC6A6, NRBP2, BDKRB1, PITPNA, AKT2,
TCHP, LAT2, ANXA7, PER2, RPGR, CIB4, SOCS2, MBNL1, SLC11A1, RMND5B, OR9Q2, TUBB3, TMEM169, VGF, IKBIP, KCNK4, CTSW, RGS14, SLC22A23, MOGAT3, KRT4, MARCHF1, C6orf118, DYDC2, ZSCAN1,
PCOLCE, LMOD3, CHST3, RNF26, DOK3, ASB1, ACKR1, ACR, RAC3, RTN2, PHC1, PCDHGA10, REC8, RTN3, FAM131A, PTP4A2, MAZ, OR7D4, CDC42EP3, OR2L13, ZACN, ZNF362, TGDS, SEZ6L, PCLAF,
ARHGAP39, TGFA, CHRNA4, MPPE1, ATP1A2, SPHK1, RBFOX3, TTC13, ARPP21, SLC9D1, ZNF446, PRELP, CFAP410, AK2, MACROH2A1, SULT4A1, LRRC75B, GALC, IRAG1, RB1, ARL4A, SPANXN1, IQCF1, NNAT, CFB,
SPATS2, CAPNS2, TKTL1, KCNAB3, MYCBP, GM2A, ZNF326, VENTX, ZFAND6, BIVM, MCRIP1, KSR1, BMF, ASB13, TIAL1, TULP1, TTLL4, LRPAP1, TMEM79, HAGH, RRP36, DENND6B, IKZF5, TMEM229A, SPATC1L,
CATSPERD, CEP97, ASL, C4orf46, GNB2, ZP3, SLC52A1, RIN2, ABHD11, MTNR1B, CRYGA, AGXT2, RCSD1, IFITM2, CCDC120, MARCHF3, TNFRSF1A, TRIM54, EHD2, CDH22, FBXO11, FBXW2, NECAB2, EPHB2, STRADB,
CFAP206, ATXN7L1, LRIT1, SZT2, API5, PTPRU, OR2M7, BIN1, NCOA2, MDP1, GSTK1, SORT1, SIDT2, THEM5, MLEC, SLC28A2, KRT86, DGCR6, CYP17A1, C1RL, ZC3H3, ILDR1, NR2E1, SCG2, ZC3H10,
DDAH1, STRA6, DNAH5, PPEF1, EVI5L, SLC25A20, TMEM230, SLC12A4, OR4N5, OTUB1, PROKR1, TMEM200B, LAX1, TMEM236, PADI2, KRTAP10-3, SCAF11, PTGS2, TLX2, PYY, CYP2E1, MATN3, ST6GALNAC4, CSRP1, GRIN2D,
JAZF1, ANKRD54, TRIR, CTHRC1, PRICKLE4, ALCAM, DNAAF3, AGAP2, OR5C1, DNAL4, RAP1A, RRAGD, EIF2D, FAM170A, MYMK, BTD, CAMKK2, SAT1, SPICE1, GSTA3, GOLGA8M, BCL2L12, POLQ, VILL, PCP2,
JPH4, TRAF3IP3, PRKD1, RCOR2, TRPV4, IQSEC3, HORMAD1, CDR2L, CEMP1, NMNAT1, TRIM61, KLF8, RIDA, SPINT1, AIFM3, TMX4, GSDMD, PRODH, BBOX1, SH3BGRL3, PPP4R3B, UFSP1, IFT172, CD52, RPS6KA1,
POPDC3, NDRG2, PIWIL3, KLHDC8A, NAT16, VSNL1, PRAG1, PADI1, BORCS8, SDHAF2, GSDME, ZNF629, CDC42EP5, LIPG, DCLK2, SLC4A10, LANCL3, GIPR, MARCHF2, DPRX, OR6A2, GRAMD1A, TMED8, PHLPP1, CSAG1,
CD81, TRAK2, TRIM17, PRUNE2, IGLON5, GGCT, HPCAL4, SHISA5, ACMSD, SLC6A12, USP18, NINJ2, TRIM28, BRK1, ARHGEF40, AIFM2, DRAM1, OR4D9, CCDC34, TLCD5, METTL23, TMEM54, PSG9, CASS4, COBL,
SH3PXD2B, FCRLB, MAFG, PCDH18, CACNA2D2, DPYSL4, LMAN1L, CH25H, ANKRD33, NOTUM, SIMC1, TRIOBP, TMEM151B, MYCT1, TICAM2, SLC5A11, DND1, PDGFA, ARHGEF16, OXER1, TFEB, KIFC2, CRYGC, CD5L, AGBL2,
BATF2, CSPG5, SLC38A9, ATG4A, PLAAT5, ARHGAP26, YIF1B, COPS7B, ZNF804A, FBLIM1, KRTAP5-3, PSD4, ACTR5, TMEM170A, PLAC8, RNF181, SORBS3, SCML4, SLC7A5, SLC26A6, MROH7, SCAMP4, NSUN7, PPARA, FBXO36,
HKDC1, SLC26A9, RHPN1, ARID5B, ST3GAL3
